Organism: Homo sapiens
Source: GTRD 20.06 (part 2 of 2)
Method: at least one ChIP-seq meta-cluster of the factor in the promoter, -1000 to +100 bp from the transcription start site

Bound genes, continued:
IMP3P1, IMPA1, IMPACT, IMPDH1P10, IMPDH2, IMPG1, ING1, ING3, INO80, INO80C, INSL4, INTS12, INTS13, INTS14, INTS4, INTS5, INTS6, INTS6-AS1, INTS7, IPCEF1, IPMK, IPO4, IPO5, IPO7, IQCH-AS1,
IRF1, IRS2, ISCU, ISLR2, ITFG2, ITFG2-AS1, ITGA3, ITGA9, ITGAV, ITGB1BP1, ITGB3BP, ITGB5, ITGBL1, ITPRID2, ITSN2, IZUMO4, JADE1, JMJD1C, JMJD4, JPX, JSRP1, JUNB, KANK1, KANSL2, KAT7,
KATNAL1, KATNBL1, KATNBL1P1, KBTBD4, KCNIP1-AS1, KCNK1, KCNN2, KCTD13, KCTD16, KCTD3, KDM1A, KDM1B, KDM3B, KDM4A, KDM4F, KDM5A, KDM5B, KDM6B, KDM8, KGD4, KHDRBS3, KIAA0319L, KIAA0753, KIAA1586, KIAA2012,
KIF20B, KIF23, KIF23-AS1, KIF2A, KIF3A, KIFC1, KIFC3, KLC1, KLC4, KLF6, KLHDC10, KLHDC4, KLHL2, KLHL20, KLHL24, KLHL27, KMT2A, KMT2C, KMT2D, KMT5B, KNL1, KNSTRN, KNTC1, KPNA2, KPNA5,
KPNB1, KPNB1-DT, KRABD5, KRIT1, KRR1, KRT18P43, KRT20, KRT25, KRT78, KRTAP2-4, KRTAP4-16, KYAT3, L2HGDH, LACC1, LACTB2-AS1, LAMB3, LAMC2, LAMC3, LARP4, LARP7P1, LARS1, LASP1, LATS1, LCDR, LCLAT1,
LDB2, LDHA, LDHB, LEMD2, LEPR, LEPROT, LEPROTL1, LETM2, LGALS8, LGALS8-AS1, LIG3, LIMCH1, LIMS1, LIN28B, LIN54, LINC00240, LINC00254, LINC00302, LINC00345, LINC00408, LINC00467, LINC00471, LINC00523, LINC00550, LINC00578,
LINC00609, LINC00635, LINC00639, LINC00652, LINC00837, LINC00906, LINC00941, LINC00960, LINC01029, LINC01164, LINC01180, LINC01227, LINC01234, LINC01235, LINC01275, LINC01291, LINC01399, LINC01409, LINC01431, LINC01446, LINC01465, LINC01482, LINC01777, LINC01852, LINC01954,
LINC02018, LINC02068, LINC02112, LINC02128, LINC02223, LINC02226, LINC02235, LINC02275, LINC02372, LINC02453, LINC02506, LINC02614, LINC02615, LINC02679, LINC02720, LINC02728, LINC02790, LINC02817, LINC02863, LINC02893, LINC02954, LINC03009, LINC03014, LINC03065, LIPH,
LMAN2, LMBR1, LMBR1L, LMO4, LMOD2, LNC-RHL1, LNCARSR, LOC100131425, LOC100419318, LOC100419615, LOC100420966, LOC100421402, LOC100507053, LOC101927259, LOC101927661, LOC101928618, LOC101929408, LOC102723324, LOC102723413, LOC102724479, LOC105274304, LOC105369147, LOC105370061, LOC105370103, LOC105371240,
LOC105372424, LOC105372988, LOC105373888, LOC105376713, LOC105376944, LOC105377134, LOC105379224, LOC107984948, LOC122526780, LOC124900183, LOC124900275, LOC124900293, LOC124900462, LOC124900472, LOC124900541, LOC124900555, LOC124901197, LOC124901405, LOC124901526, LOC124902453, LOC124903256, LOC124903372, LOC124903436, LOC124904154, LOC124904613,
LOC124904631, LOC124904634, LOC124904668, LOC124904721, LOC124906209, LOC127814295, LOC390846, LONP2, LPAR6, LPGAT1, LPGAT1-AS1, LPIN1, LRCH3, LRFN4, LRGUK, LRIG3, LRP11-AS1, LRP4, LRP4-AS1, LRP6, LRPPRC, LRRC23, LRRC28, LRRC34, LRRC37A6P,
LRRC40, LRRC41, LRRC42, LRRC4C, LRRC59, LRRC7-AS1, LRRC77P, LRRC8D, LRRC9, LRRD1, LRRFIP1, LRRFIP2, LRSAM1, LSG1, LSINCT5, LSM11, LSM5, LSM8, LSP1, LTAP1, LTBP1, LTV1, LUARIS, LUC7L3, LUZP1,
LY6K, LY86-AS1, LYPD6B, LYPLAL1, LYPLAL1-DT, LYSMD3, LYVE1, MAB21L3, MACF1, MACROH2A1, MAD1L1, MAD2L1, MAF, MAFF, MAGEB2, MAGI2, MAGT1, MAK16, MALAT1, MALT1, MAN2C1, MANBAL, MANF, MAP1LC3B, MAP2,
MAP2K2, MAP2K4P1, MAP3K2, MAP4, MAP4K3, MAP4K5, MAPK13, MAPK6, MAPRE2, MARCHF3, MARCHF6, MARCHF6-DT, MARCHF7, MARK2P12, MARVELD2, MARVELD3, MAST2, MAST4, MASTL, MAT1A, MAT2A, MAZ, MB, MBD2, MBNL2,
MBNL3, MBTPS2, MCL1, MCM8-AS1, MCMBP, MCPH1, MCTP1, MDH1, MDM2, ME3, MECOM, MECR, MED1, MED12L, MED13, MED17, MED21, MED22, MED23, MED28, MED28-DT, MED28P6, MED8, MEF2A, MEGF10,
MEGF11, MEGF8, MEIOB, MEIOC, MEMO1, MESD, MET, METAP1D, Metazoa_SRP, METTL13, METTL14, METTL14-DT, METTL15, METTL17, METTL25, METTL2A, METTL2B, METTL6, MFAP5, MFF, MFF-DT, MFHAS1, MFSD1, MFSD11, MGA,
MGAT2, MHENCR, MIA2, MIA2-AS1, MIA3, MIB1, MICAL2, MICOS10, MICOS10-DT, MIDN, MIER2, MIER3, MINCR, MINDY1, MIPOL1, MIR103A2, MIR103B2, MIR1265, MIR1273C, MIR1284, MIR142HG, MIR181A2HG, MIR191, MIR2113HG, MIR22HG,
MIR3135B, MIR3142HG, MIR3189, MIR320A, MIR323B, MIR3681HG, MIR3913-1, MIR3913-2, MIR3929, MIR4317, MIR4428, MIR4458HG, MIR4504, MIR4511, MIR4527HG, MIR454, MIR4671, MIR4716, MIR4727, MIR4733, MIR4754, MIR4757, MIR5087, MIR5091, MIR5188,
MIR548AV, MIR548XHG, MIR575, MIR6074, MIR618, MIR645, MIR6781, MIR6821, MIR6891, MIR924HG, MIR99AHG, MIRLET7I, MIRLET7IHG, MIS12, MITD1, MITF, MIX23, MKLN1, MKNK2, MKRN3, MKX, MMACHC, MMADHC, MMP20, MMRN2,
MMS22L, MMUT, MNAT1, MNS1, MOCOS, MOCS2, MOCS2-DT, MOK, MORF4L1, MORF4L2, MOSMO, MPDZ, MPLKIP, MPV17, MPZL3, MRI1, MRM1, MRM2, MRM3P1, MRNIP, MRNIP-DT, MRPL1, MRPL13, MRPL15, MRPL16,
MRPL21, MRPL22, MRPL3, MRPL30, MRPL33, MRPL35, MRPL36, MRPL37, MRPL39, MRPL43, MRPL44, MRPL45, MRPL46, MRPL48, MRPL52, MRPL9, MRPS10, MRPS11, MRPS16, MRPS18A, MRPS18B, MRPS18C, MRPS26, MRPS27, MRPS31,
MRPS33, MSANTD2, MSANTD2-AS1, MSANTD3, MSRA, MSX1, MT1E, MT1X, MT2A, MTA3, MTBP, MTCH1, MTCH2, MTCL3, MTCO1P28, MTERF4, MTF2, MTG2, MTHFD2, MTHFD2L, MTIF3, MTLN, MTMR2, MTMR3, MTMR6,
MTMR9, MTND2P11, MTO1, MTOR, MTPN, MTRES1, MTRF1, MTRF1LP1, MTRFR, MTRR, MUC19, MXI1, MYADM, MYBPC1, MYCBP, MYCBP2, MYCBP2-AS1, MYDGF, MYEF2, MYH11, MYL12A, MYO10, MYO1B, MYO1B-AS1, MYO1C,
MYO5A, MYO6, MYO9B, MYOF, MYOM1, MYRF, MYSM1, N4BP1, N4BP2, NABP1, NABP2, NACA, NAE1, NAF1, NAMPT, NAMPT-AS1, NAP1L1, NAP1L5P1, NAPEPLD, NARS1, NARS2, NAT10, NAT14, NAV3, NBAS,
NBPF19, NCAM1, NCAPD2, NCAPD3, NCAPG, NCEH1, NCKAP1, NCOA3, NCOA7, NDEL1, NDFIP2, NDRG1, NDRG3, NDUFA10, NDUFA12, NDUFA5, NDUFA8, NDUFA9, NDUFAF3, NDUFAF4, NDUFAF5, NDUFAF6, NDUFAF7, NDUFB4, NDUFB5,
NDUFB6, NDUFB8P2, NDUFB9, NDUFC1, NDUFC2, NDUFC2-KCTD14, NDUFS1, NDUFS2, NDUFS3, NDUFS4, NDUFS6, NEAT1, NEB, NECAP1, NECTIN3, NEDD4, NEDD4L, NEK1, NEK11, NEK9, NELFA, NEMF, NENFP3, NET1, NETO2,
NEXN, NF1, NFAT5, NFATC4, NFIA-AS2, NFIB, NFKBIA, NFKBIZ, NFXL1, NFYA, NGDN, NGLY1, NGRN, NHLRC3, NIBAN1, NIPAL4, NIPSNAP3A, NIT1, NKAIN1, NKAP, NKIRAS1, NKIRAS2, NKRF, NKTR, NLRP1,
NMD3, NMT1, NNMT, NOB1, NOC3L, NOL11, NOL12, NOL3, NOM1, NOP10, NOP58, NOSIP, NPAS3, NPHP3, NPL, NPM1, NPRL3, NR1H2, NR2C1, NR2C2, NR2F1, NR2F2, NR3C2, NRDC, NRP2,
NRSN2, NRXN3, NSG2, NSL1, NSMCE2, NSMCE3, NSMCE4A, NSUN2, NSUN4, NSUN5, NSUN6, NT5C2, NT5DC3, NTAQ1, NTM, NTRK3, NUBPL, NUCB2, NUCLEOLIN, NUDT1, NUF2, NUFIP2, NUMA1, NUP153, NUP160,
NUP214, NUP35, NUP54, NUP88, NUP93, NUP93-DT, NUTM1, NVL, NWD1, OARD1, OAS3, OAZ1, OAZ2, OAZ3, OBI1, ODAD3, ODAD4, ODC1, ODF2L, ODR4, OGT, OIP5-AS1, OLMALINC, OMA1, OMD,
OPA1, OPCML, OPRM1, OPTN, OR11A1, OR13C3, OR13D3P, OR1X1P, OR2W4P, OR4K1, OR51B3P, OR51B5, OR52N4, OR56A5, OR5BQ1P, OR6J1, OR7A10, OR7E14P, OR7E23P, OR9G1, ORC3, ORC5, ORMDL1, OSBPL8, OSGEP,
OSGEPL1, OSGEPL1-AS1, OSTC, OSTN-AS1, OTUD3, OTUD4, OTULINL, OXR1, OXSM, P2RY6, P4HB, PA2G4, PABPC1, PACRGL, PACSIN2, PAFAH1B2, PAFAH2, PAK1, PAK2, PALB2, PALLD, PAMR1, PAN3, PANK1, PANK1-AS1,
PAOX, PAPOLG, PAPSS1, PAQR9, PAQR9-AS1, PARD3B, PARK7, PARN, PARP11, PARP2, PASD1, PATE3, PATL1, PATL1-DT, PATL2, PAXBP1, PBLD, PBRM1, PBX1, PCBP1, PCBP1-AS1, PCBP2, PCDHGA8, PCDHGB3, PCGF2,
PCID2, PCLAF, PCNX4, PCSK1, PCTP, PCYOX1, PDCD7, PDCL3, PDE2A, PDE4B, PDE4D, PDE7A, PDE8A, PDE8B, PDLIM5, PDRG1, PDS5A, PDSS1, PDXDC1, PDXK, PDXP, PDZD2, PDZK1, PEX1, PEX19,
PEX5L, PFDN1, PFDN2, PFDN5, PFKM, PGAP3, PGAP4, PGBD5, PGM1, PGM3, PGM5P2, PHACTR4, PHB2, PHC1, PHC3, PHF12, PHF13, PHF21B, PHGDH, PHIP, PHKG2, PHLDA1, PHLDB1, PHLDB2, PHOSPHO1,
PHYKPL, PI4KB, PIAS1, PIBF1, PICALM, PICART1, PIDD1, PIEZO2, PIGC, PIGK, PIGL, PIH1D1, PIK3CB, PINK1-AS, PIP4K2B, PIP5K1A, PIPOX, PITRM1, PIWIL2, PIWIL3, PJA2, PKIB, PKIG, PKM, PKMP3,
PKP4, PKP4-AS1, PLAA, PLAAT1, PLBD1, PLCB4, PLCE1-AS2, PLEKHA3, PLEKHA4, PLEKHA8, PLEKHG1, PLEKHG5, PLEKHM1, PLEKHM3, PLK2, PLRG1, PLS1, PLXNC1, PMAIP1, PMEL, PMPCA, PMPCB, PMS1, PNISR, PNLDC1,
PNP, PNPLA2, PNPLA8, PNPT1, PNRC1, PNRC1-DT, POC5, POFUT3, POLB, POLDIP2, POLDIP3, POLH, POLI, POLL, POLN, POLQ, POLR1F, POLR2C, POLR2G, POLR2K, POLR2M, POLR3B, POLR3C, POLR3D, POLR3GL,
POM121C, POMP, POU6F1, PPA1, PPFIA3, PPHLN1, PPIA, PPIB, PPIH, PPIL1, PPM1L, PPME1, PPP1CB, PPP1R10, PPP1R13B, PPP1R14B, PPP1R14B-AS1, PPP1R15A, PPP1R1C, PPP1R21, PPP1R42, PPP1R8, PPP2CB, PPP2R2A, PPP2R5A,
PPP2R5C, PPP2R5E, PPP3CB-AS1, PPP3R1, PPP4C, PPP4R2, PPP6R1, PPWD1, PRANCR, PRC1, PRCP, PRDM1, PRDM2, PRDM6, PRDX1, PRDX3, PRH1, PRH1-PRR4, PRKAA1, PRKAB1, PRKACB, PRKCE, PRKCH, PRKCSH, PRKN,
PRKRIP1, PRMT2IP, PRMT9, PRNP, PROCR, PROK1, PROSER1, PRPF18, PRPF19, PRPF38B, PRPF4, PRPF40A, PRR4, PRR7, PRRC1, PRRG2, PRSS22, PRSS30P, PRUNE1, PRXL2A, PSIP1, PSMA1, PSMB6, PSMB7, PSMC1,
PSMC2, PSMC3IP, PSMC6P2, PSMD1, PSMD14, PSMD14-DT, PSMD3, PSMD4, PSME3, PSME3IP1, PSME4, PSMG4, PSPC1, PTAFR, PTAR1, PTBP1, PTBP3, PTCD2, PTGER4, PTGS2, PTK2B, PTK6, PTMA, PTP4A2, PTPDC1,
PTPN11, PTPN12, PTPN2, PTPRE, PTPRG, PTPRK, PTTG3P, PTX3, PUM1, PUM2, PURB, PURPL, PUS3, PVRIG, PXN-AS1, PYCR2, PYROXD2, QKI, QSOX1, QTRT2, R3HDM2, R3HDM2-DT, RAB10, RAB15, RAB18,
RAB1A, RAB29, RAB31, RAB35, RAB3GAP1, RAB3GAP2, RAB3IP, RAB44, RAB5B, RABEP2, RABGAP1L, RABGEF1, RABGGTB, RABL6, RACGAP1, RAD17, RAD23A, RAD23B, RAD50, RAD51AP1, RAET1G, RALBP1, RALGAPA1, RANBP2, RANBP6,
RANBP9, RANGAP1, RAP1B, RAP2A, RAP2C, RAPGEF5, RAPH1, RARRES1, RASA2-IT1, RASGRF2, RB1, RB1-DT, RB1CC1, RBBP9, RBL2, RBM12, RBM12B, RBM12B-DT, RBM15B, RBM19, RBM22, RBM25, RBM27, RBM27-POU4F3, RBM33,
RBM34, RBM43, RBM48, RBMS3, RBMS3-AS3, RBMX, RBMXL1, RBP2, RCAN1, RCC1, RCN2, RDH10, RELA, RERE, RESF1, RETREG1, RETREG1-AS1, REV3L, REXO2, REXO5, RFC1, RFC3P1, RFC4, RFESD, RFWD3,
RFX2, RFX3, RFX4, RFX8, RGS20, RGS3, RGS5, RGS9, RHEX, RHOB, RHOBTB3, RHOJ, RIC1, RIDAP1, RIF1, RIGI, RIMOC1, RINT1, RIPOR2, RIPPLY2, RIT2, RMC1, RMDN1, RMI1, RMND1,
RN7SK, RN7SKP11, RN7SKP153, RN7SKP192, RN7SKP54, RN7SKP72, RN7SKP91, RN7SL1, RN7SL127P, RN7SL135P, RN7SL143P, RN7SL198P, RN7SL215P, RN7SL218P, RN7SL234P, RN7SL261P, RN7SL288P, RN7SL3, RN7SL300P, RN7SL307P, RN7SL33P, RN7SL357P, RN7SL37P, RN7SL397P, RN7SL434P,
RN7SL44P, RN7SL451P, RN7SL521P, RN7SL525P, RN7SL538P, RN7SL587P, RN7SL594P, RN7SL610P, RN7SL625P, RN7SL670P, RN7SL67P, RN7SL706P, RN7SL728P, RN7SL817P, RNA5SP143, RNA5SP146, RNA5SP181, RNA5SP283, RNA5SP319, RNA5SP330, RNA5SP480, RNA5SP49, RNASE1, RND1, RND3,
RNF115, RNF144B, RNF145, RNF146, RNF149, RNF168, RNF170, RNF182, RNF19B, RNF20, RNF216P1, RNF220, RNF227, RNF41, RNF6, RNU1-1, RNU1-62P, RNU1-94P, RNU11, RNU12, RNU2-17P, RNU2-2, RNU2-63P, RNU2-69P, RNU2-71P,
RNU2-7P, RNU4-1, RNU4-14P, RNU4-2, RNU4-62P, RNU4-77P, RNU4ATAC, RNU5A-1, RNU5A-3P, RNU5A-6P, RNU5A-8P, RNU5E-1, RNU5E-4P, RNU5E-6P, RNU6-1003P, RNU6-1051P, RNU6-1108P, RNU6-1116P, RNU6-1147P, RNU6-1154P, RNU6-117P, RNU6-1180P, RNU6-1236P, RNU6-1242P, RNU6-1279P,
RNU6-1282P, RNU6-199P, RNU6-2, RNU6-208P, RNU6-242P, RNU6-263P, RNU6-335P, RNU6-354P, RNU6-425P, RNU6-456P, RNU6-547P, RNU6-586P, RNU6-608P, RNU6-610P, RNU6-728P, RNU6-796P, RNU6-862P, RNU6-919P, RNU6-949P, RNU6-950P, RNU6ATAC17P, RNU6ATAC34P, RNU7-45P, RNVU1-15, RNVU1-18,
RNVU1-19, RNVU1-21, RNVU1-22, RNVU1-23, RNVU1-24, RNVU1-26, RNVU1-2A, RNVU1-3, RNVU1-31, RNVU1-34, RNVU1-7, ROBO3, ROCK2, RORA-AS1, RP1, RPAIN, RPAP1, RPAP2, RPAP3, RPF1, RPF2, RPGRIP1L, RPL10, RPL10A, RPL10AP6,
RPL12, RPL12P36, RPL13, RPL13AP19, RPL14, RPL15, RPL17, RPL17-C18orf32, RPL17P50, RPL18A, RPL19, RPL21, RPL21P10, RPL21P26, RPL22, RPL22L1, RPL23, RPL23A, RPL23AP23, RPL23AP92, RPL24, RPL26, RPL26L1, RPL26P27, RPL27,
RPL27A, RPL27P3, RPL27P6, RPL28, RPL29, RPL3, RPL30, RPL30P6, RPL30P9, RPL31, RPL31P17, RPL31P28, RPL32, RPL32P3, RPL34, RPL34-DT, RPL34P12, RPL35A, RPL36, RPL36A, RPL36A-HNRNPH2, RPL36AL, RPL36P7, RPL37, RPL37A,
RPL37A-DT, RPL39, RPL4, RPL41, RPL4P4, RPL5, RPL5P3, RPL6, RPL7, RPL7A, RPL7L1, RPL8, RPL9P17, RPLP0, RPLP1, RPLP2, RPP30, RPP38, RPP38-DT, RPPH1, RPS10, RPS10-NUDT3, RPS12, RPS13, RPS15,
RPS15AP21, RPS16, RPS16P3, RPS18, RPS18P5, RPS19, RPS20, RPS21, RPS21-DT, RPS23, RPS23P10, RPS24, RPS25, RPS26, RPS26P19, RPS27, RPS27A, RPS27L, RPS29, RPS2P15, RPS2P16, RPS2P29, RPS2P6, RPS3, RPS3A,
RPS3AP34, RPS4X, RPS5, RPS6KA1, RPS6KA2, RPS6KC1, RPS6P11, RPS7, RPS7P6, RPS8, RPS9, RPS9P2, RPSA, RPSAP16, RPTOR, RPUSD2, RPUSD3, RRAGB, RRAGC, RRAGC-DT, RRAS, RRM2, RRM2B, RRN3, RRP15,
RRP36, RRP7A, RRS1, RRS1-DT, RSBN1, RSBN1L, RSL24D1, RSPH14, RSRC1, RTCA, RTCB, RTEL1, RTEL1-TNFRSF6B, RTF2, RTL8A, RUBCN, RUBCNL, RUNDC3B, RUVBL1, RWDD1, RWDD2A, RWDD3, RWDD3-DT, RXYLT1, S100A11,
S100A6, S100PBP, SAAL1, SACK1D, SACK1G, SACM1L, SACS, SAMD4B, SAMM50, SAP30, SAP30-DT, SAR1A, SART3, SASH1, SAT1, SAT1-DT, SATB1, SAV1, SBDS, SCAANT1, SCAF1, SCARF1, SCARNA16, SCARNA2, SCHIP1,
SCHLAP1, SCLY, SCN5A, SCO1, SCRG1, SCRIB, SCYL1, SDAD1P1, SDC4, SDCBP, SDCCAG8, SDF2, SDF2L1, SDHAF2, SEC11C, SEC14L1, SEC22B, SEC22C, SEC23A, SEC24A, SEC24C, SEC24D, SEC31A, SEC61G, SEC61G-DT,
SEC62, SEC63, SECISBP2, SECISBP2L, SELENBP1, SELENOK, SELENOOLP, SELENOT, SEMA3A, SEMA3B, SEMA6A-AS1, SENP5, SENP6, SENP7, SEPTIN7, SEPTIN7P10, SEPTIN8, SERAC1, SERINC1, SERP1, SERPINB8, SERPING1, SESN1, SETD2, SETD9,
SETMAR, SF3B1, SF3B2, SF3B4, SF3B5, SF3B6, SFPQ, SFSWAP, SFT2D1, SFT2D3, SFXN2, SGCA, SGF29, SGK1, SGMS1, SGO1, SGTA, SH2D2A, SH3BGRL2, SH3BP4, SH3KBP1, SH3PXD2A-AS1, SH3RF2, SH3TC1, SH3TC2,
SH3YL1, SHC4, SHCBP1, SHISA5, SHLD3, SHQ1, SHROOM3, SIAH2, SINHCAF, SIPA1L2, SKA1, SKIC8, SKOR1, SKP1, SLAIN2, SLAMF7, SLC10A3, SLC14A1, SLC15A2, SLC15A3, SLC15A4, SLC19A4P, SLC1A3, SLC20A1, SLC20A2,
SLC23A1, SLC24A1, SLC25A12, SLC25A13, SLC25A16, SLC25A21, SLC25A26, SLC25A3, SLC25A46, SLC26A2, SLC26A4, SLC27A5, SLC2A1, SLC2A1-DT, SLC2A7, SLC30A4, SLC30A6, SLC30A6-DT, SLC33A2, SLC35B4, SLC35F3, SLC36A1, SLC38A2, SLC38A4-AS1, SLC39A11,
SLC39A13, SLC39A13-AS1, SLC3A1, SLC3A2, SLC41A1, SLC44A1, SLC46A3, SLC49A4, SLC4A7, SLC5A2, SLC5A9, SLC60A2, SLC60A2-DT, SLC60A2P1, SLC67A2, SLC6A5, SLC7A11-AS1, SLC7A14, SLC7A7, SLC9A1, SLC9A5, SLC9B1, SLC9B2, SLCO2B1, SLFN5,
SLIRP, SLMAP, SLURP1, SMAD1, SMAD9, SMARCA2, SMARCC1, SMARCC2, SMARCE1, SMC2, SMC6, SMG5, SMG7, SMG7-AS1, SMIM11P2, SMIM14, SMIM14-DT, SMIM18, SMIM2-AS1, SMIM30, SMNDC1, SMUG1, SMURF1, SNAI1, SNAI2,
SNAP23, SNAP47, SNF8, SNHG1, SNHG12, SNHG16, SNHG17, SNHG19, SNHG20, SNHG25, SNHG26, SNHG29, SNHG3, SNHG31, SNHG32, SNHG33, SNHG4, SNHG5, SNHG7, SNHG8, SNORA13, SNORA14B, SNORA16A, SNORA21, SNORA22C,
SNORA24, SNORA50C, SNORA57, SNORA62, SNORA7A, SNORA84, SNORD101, SNORD104, SNORD118, SNORD12C, SNORD13, SNORD14, SNORD15A, SNORD1C, SNORD25, SNORD26, SNORD27, SNORD38C, SNORD42B, SNORD43, SNORD45C, SNORD46, SNORD48, SNORD49A, SNORD54,
SNORD55, SNORD58B, SNORD60, SNORD63B, SNORD84, SNORD9, SNORD93, SNRPA, SNRPE, SNRPF, SNRPF-DT, SNRPGP8, SNUPN, SNX12, SNX14, SNX17, SNX18P2, SNX19, SNX2, SNX27, SNX30, SNX30-DT, SNX4, SNX9, SOCS4,
SOCS5, SOD1, SORL1, SOS1, SOX6, SOX9, SOX9-AS1, SP1, SP100, SPAG9, SPARC, SPART, SPART-AS1, SPATA13, SPATA17, SPATA31G1, SPATA4, SPC24, SPDL1, SPDYA, SPEG, SPG11, SPICE1, SPIDR, SPIN3,
SPINK13, SPINK2, SPP1, SPRED2, SPRYD3, SPTAN1, SRBD1, SREK1IP1, SREK1IP1P2, SRFBP1, SRGAP1, SRGN, SRP54, SRP72, SRPK1, SRPK2, SRPRB, SRRM2, SRSF11, SRSF2, SRSF3, SRSF6, SRSF7, SRSF8, SS18,
SSB, SSBP2, SSR3, SSUH2, SSX2IP, ST3GAL6, ST6GAL1, ST7L, STAB2, STAG1, STAG1-DT, STAG3L3, STARD10, STARD13, STARD3NL, STARD4, STAT1, STAT2, STAT4-AS1, STAU1, STC1, STC2, STEAP2, STEEP1, STIL,
STIMATE, STIP1, STK11IP, STK16, STK17B, STK24, STK40, STMN3, STMND1, STN1, STON2, STPG1, STRADA, STRAP, STRN, STUM, STX10, STX12, STX16, STX16-NPEPL1, STX8, STXBP3, STYX, SUB1, SUCLG2,
SUCLG2-DT, SUCO, SUGCT, SUGT1, SUN3, SUPT3H, SUPT5H, SUPT6H, SVIL-AS1, SWAP70, SWT1, SYAP1, SYBU, SYMPK, SYNE1, SYS1, SYS1-DBNDD2, SYT14, SZT2, TAAR2, TAB2-AS1, TACC1, TACO1, TADA1, TADA3,
TAF10, TAF13, TAF1A, TAF1A-AS1, TAF1D, TAF2, TAF7, TAF9, TAF9B, TAGLN2, TAMALIN, TANC2, TAOK3, TAPT1, TATDN1, TATDN3, TBC1D10B, TBC1D14, TBC1D19, TBC1D22A, TBC1D23, TBC1D24, TBC1D5, TBC1D8, TBC1D9,
TBC1D9B, TBCA, TBCC, TBL1X, TBPL2, TBX3, TBXAS1, TCAIM, TCEA2, TCF20, TCF25, TCF7L2, TCHP, TCTN1, TDG, TDRD3, TEAD1, TEAD3, TEFM, TENM2, TENM4, TERB2, TERF1, TERF2, TET2,
TEX10, TEX41, TFEB, TFPI, TGIF1, TGM4, TGM5, TGS1, THADA, THAP12, THAP4, THAP5, THBS1, THBS2, THEM4, THOC2, THOP1, TIAL1, TIGD1, TIGD5, TIMELESS, TK2, TLE3, TLE4, TLK2,
TLN2, TLR10, TLR4, TM2D1, TM2D2, TM4SF19-AS1, TM4SF4, TMBIM1, TMCC1, TMCC1-DT, TMED10, TMED2, TMED4, TMED7, TMED7-TICAM2, TMEM106A, TMEM106B, TMEM117, TMEM123, TMEM126A, TMEM128, TMEM161A, TMEM161B, TMEM161B-DT, TMEM167A,
TMEM167B, TMEM177, TMEM179B, TMEM182, TMEM187, TMEM192, TMEM212, TMEM232, TMEM248, TMEM258, TMEM259, TMEM267, TMEM268, TMEM30A-DT, TMEM39A, TMEM41A, TMEM41B, TMEM50B, TMEM64, TMEM68, TMEM69, TMEM74B, TMEM79, TMEM80, TMF1,
TMIGD2, TMPOP2, TMTC1, TMX1, TMX3, TNFRSF10B, TNFRSF13C, TNFRSF21, TNFSF10, TNIP1, TNIP2, TNIP3, TNPO1, TNRC6A, TNS3, TOB1, TOB1-AS1, TOB2, TOMM20P2, TOMM22, TOMM34, TOMM5, TOMM6, TOMM7, TOP1,
TOP3A, TOP6BL, TOPBP1, TOPORS, TOR1A, TOR1AIP2, TP53I11, TPGS1, TPH2, TPI1, TPM1, TPM3, TPPP2, TPRG1, TPRKB, TPST1, TPT1, TPTE, TPTE2-AS1, TRA2B, TRABD2B, TRAF3IP2-AS1, TRAF7, TRAK1, TRAM1,
TRAPPC11, TRAPPC13, TRAPPC4, TRAPPC5, TRAPPC6B, TRAPPC8, TRAPPC9, TRAV38-1, TRBV11-1, TRBV21OR9-2, TRBV22-1, TRBV27, TRBV3-1, TRCR1, TRDMT1, TRGJ1, TRIAP1, TRIB1, TRIM16, TRIM16L, TRIM21, TRIM23, TRIM28, TRIM41, TRIM5,
TRIM64FP, TRIM8, TRIML1, TRIP11, TRIP12, TRIP4, TRMT1, TRMT11, TRMT1L, TRMT44, TRMT61B, TRMU, TRPC6, TRPM8, TSC22D1, TSC22D2, TSC22D4, TSEN15, TSG101, TSHR, TSLIG1, TSLIG3B, TSN, TSNARE1, TSPAN10,
TSPAN3, TSPEAR-AS1, TSSK3, TTBK2, TTC13, TTC14, TTC14-DT, TTC23, TTC28-AS1, TTC39A, TTC4, TTC5, TTF2, TTI2, TTK, TTLL12, TTR, TTYH2, TUBA1A, TUBA1B, TUBA1C, TUBAP11, TUBB2B, TUBB4B, TUBE1,
TUBG2, TUBGCP3, TUFT1, TUT4, TWNK, TXLNB, TXLNGY, TXN, TXN2, TXNDC11, TXNDC15, TXNDC17, TXNDC9, TXNIP, TXNL1, TXNL4A, TXNRD1, TXNRD2, TYRO3, TYW1, TYW3, TZMP1, U2AF2, U2SURP, UACA,
UAP1, UBA2, UBA5, UBA52P9, UBA6-DT, UBAC2, UBAC2-AS1, UBAP2, UBAP2L, UBASH3B, UBB, UBC, UBE2A, UBE2D3, UBE2F, UBE2L5, UBE2M, UBE2N, UBE2S, UBE2W, UBE2WP1, UBE3A, UBE3C, UBE4A, UBL5,
UBL7, UBL7-DT, UBN2, UBP1, UBR1, UBTD1, UBXN4, UBXN7-AS1, UCK2, UCN2, UFL1, UFM1, UGCG, UGT1A7, UMPS, UNC13D, UNC45A, UNC79, UPK1B, UPP1, UQCC1, UQCC6, UQCRB, UQCRB-AS1, UQCRC2,
UQCRC2P1, UQCRH, URB1, URGCP, URM1, USF2, USP11, USP28, USP30, USP32, USP33, USP34, USP37, USP39, USP40, USP42, USP44, USP49, USP6NL, USP7, USP8, USPL1, UTP15, UTP20, UTP23,
UTP4, UTP6, UVRAG, UXT, VAMP4, VAMP8, VAPA, VCL, VCPKMT, VEPH1, VGLL4, VILL, VIM, VIRMA, VIRMA-DT, VKORC1L1, VLDLR, VLDLR-AS1, VMA12, VN1R5, VNN2, VOPP1, VPREB3, VPS13D, VPS25,
VPS26A, VPS26B, VPS51, VPS52, VTA1, VWA3A, VWA8, VWA8-AS1, WAPL-DT, WASF1, WASHC3, WASHC4, WASHC5, WASL, WASL-DT, WDCP, WDFY3, WDHD1, WDPCP, WDR1, WDR11, WDR11-DT, WDR12, WDR13, WDR25,
WDR27, WDR41, WDR48, WDR49, WDR54, WDR7, WDR7-OT1, WDR74, WDR81, WDSUB1, WHAMM, WNK4, WRAP73, WWC2-AS1, WWP1, XAF1, XBP1, XPC, XPO1, XPO5, XRCC4, XRCC5, XRN1, XRN2, XRRA1,
XTBD1, YAE1, YAE1-DT, YAF2, YAP1, YBX1, YBX3, YIPF1, YIPF5, YIPF6, YKT6, YME1L1, YOD1, YPEL2, YRDC, YTHDC2, YTHDF3, YWHAZ, YY1, YY1AP1, Y_RNA, Z93241.1, Z93930.2, ZBED11, ZBED6,
ZBED8, ZBTB10, ZBTB17, ZBTB18, ZBTB20, ZBTB22, ZBTB26, ZBTB35, ZBTB37, ZBTB38, ZBTB41, ZBTB6, ZC2HC1C, ZC3H10, ZC3H11A, ZC3H4, ZC3H6, ZC3H7A, ZC3HC1, ZCCHC10, ZCCHC4, ZDHHC16, ZDHHC21, ZDHHC4, ZEB1,
ZEB1-AS1, ZFAND1, ZFAND2A, ZFAND2A-DT, ZFAND3, ZFAND4, ZFAS1, ZFP36, ZFP62, ZFP82, ZFR, ZFYVE1, ZFYVE19, ZFYVE26, ZHX2, ZKSCAN1, ZKSCAN3, ZKSCAN8, ZMAT3, ZMAT4, ZMIZ1, ZMYM4, ZMYND11, ZNF101P2, ZNF106,
ZNF112, ZNF134, ZNF142, ZNF148, ZNF175, ZNF18, ZNF19, ZNF202, ZNF207, ZNF22-AS1, ZNF224, ZNF227, ZNF229, ZNF235, ZNF267, ZNF280B, ZNF280C, ZNF281, ZNF283, ZNF295-AS1, ZNF30, ZNF300, ZNF317, ZNF318, ZNF343,
ZNF35, ZNF354B, ZNF365, ZNF383, ZNF385A, ZNF385B, ZNF391, ZNF398, ZNF410, ZNF416, ZNF419, ZNF420, ZNF425, ZNF432, ZNF45, ZNF451, ZNF460, ZNF484, ZNF490, ZNF491, ZNF516-AS1, ZNF518A, ZNF524, ZNF557, ZNF562,
ZNF572, ZNF574, ZNF580, ZNF581, ZNF585B, ZNF609, ZNF619, ZNF624, ZNF639, ZNF648, ZNF670, ZNF670-ZNF695, ZNF674, ZNF674-AS1, ZNF714, ZNF74, ZNF770, ZNF773, ZNF780A, ZNF780B, ZNF791, ZNF793, ZNF823, ZNF827, ZNF830,
ZNF865, ZNF890P, ZNF92, ZNF99, ZNFX1, ZNHIT6, ZRANB2, ZRANB2-DT, ZSCAN12, ZSCAN16-AS1, ZSCAN23, ZSCAN26, ZSCAN9, ZWILCH

Factor: ERCC2 (ERCC excision repair 2, TFIIH core complex helicase subunit)
